DNA binding
Danio rerio, Gene Ontology annotations

Any molecular function by which a gene product interacts selectively and non-covalently with DNA (deoxyribonucleic acid).

Identifier: GO:0003677
Parent terms: is a nucleic acid binding
Child terms with annotated genes: DNA secondary structure binding (3); damaged DNA binding (24); double-stranded DNA binding (808); single-stranded DNA binding (42); DNA binding, bending (1); recombination hotspot binding (1); chromatin DNA binding (35); sequence-specific DNA binding (942); DNA end binding (1); G-quadruplex DNA binding (2); flap-structured DNA binding (1)
Aspect: molecular function
Further genes annotated only to more specific terms: 573
Evidence codes: IBA biological aspect of ancestor; IDA direct assay; IEA electronic annotation; IMP mutant phenotype; IPI physical interaction; ISS sequence or structural similarity; NAS non-traceable author statement

Genes annotated directly (38):
- bmal1a (basic helix-loop-helix ARNT like 1a): contributes to, IDA PMID:15591021
- bmal1b (basic helix-loop-helix ARNT like 1b): contributes to, IDA PMID:12354100
- cbfb (core-binding factor subunit beta): contributes to, IPI with UniProtKB:Q01196 PMID:11110689
- cdx4 (caudal type homeobox 4): enables, IDA PMID:13679919; IEA
- chd8 (chromodomain helicase DNA binding protein 8): enables, IBA; IEA
- clocka (clock circadian regulator a): contributes to, IDA PMID:15591021
- crx (cone-rod homeobox): enables, IDA PMID:15964232; IEA
- drl (draculin): enables, NAS PMID:10433904
- e2f7 (E2F transcription factor 7): enables, IDA PMID:22903062; IEA
- e2f8 (E2F transcription factor 8): enables, IDA PMID:22903062; IEA
- eomesa (eomesodermin homolog a): enables, IDA PMID:16198294; IEA
- ets1 (ETS proto-oncogene 1, transcription factor): enables, IDA PMID:15893977; IEA
- glyr1 (glyoxylate reductase 1 homolog (Arabidopsis)): enables, IBA; IEA
- hic1 (HIC ZBTB transcriptional repressor 1): enables, IDA PMID:15093138
- hnf1ba (HNF1 homeobox Ba): enables, IEA; ISS PMID:15302404
- hoxa3a (homeobox A3a): enables, IDA PMID:17708765; IEA
- ilf2 (interleukin enhancer binding factor 2): enables, ISS; IBA
- lmo2 (LIM domain only 2 (rhombotin-like 1)): contributes to, ISS
- mafga (MAF bZIP transcription factor G a): contributes to, IPI with nfe2 PMID:15207702 | enables, IEA
- mafk (MAF bZIP transcription factor K): contributes to, IPI with nfe2 PMID:15207702; IPI with nfe2 PMID:15654768 | enables, IDA PMID:15207702; IEA
- nfe2 (nuclear factor, erythroid 2): contributes to, IPI with mafga PMID:15207702; IPI with mafgb PMID:15207702; IPI with maff PMID:15207702 | enables, IEA
- nr5a2 (nuclear receptor subfamily 5, group A, member 2): enables, IDA PMID:14517294; NAS PMID:15768398; IEA
- parp1 (poly (ADP-ribose) polymerase 1): enables, IEA; ISS
- pax2a (paired box 2a): enables, IDA PMID:9671579; IEA
- rad54l (RAD54 like): enables, ISS PMID:15806108
- rarga (retinoic acid receptor gamma a): enables, IDA PMID:7565671; IEA
- sox21a (SRY-box transcription factor 21a): enables, IMP PMID:15037315
- spty2d1 (SPT2 chromatin protein domain containing 1): enables, ISS; IBA
- stat5a (signal transducer and activator of transcription 5a): enables, IDA PMID:24835394; IDA PMID:29246863; IEA
- supt5h (SPT5 homolog, DSIF elongation factor subunit): enables, IDA PMID:19742326
- tal1 (T-cell acute lymphocytic leukemia 1): enables, IMP PMID:16210319
- tbp (TATA box binding protein): enables, IDA PMID:18046332; IEA; ISS PMID:15062100
- tbpl2 (TATA box binding protein like 2): enables, IDA PMID:15062100; IDA PMID:18046332; IEA
- tbxta (T-box transcription factor Ta): enables, IDA PMID:19158186
- tcf7l1a (transcription factor 7 like 1a): enables, IDA PMID:19176587
- tdp2b (tyrosyl-DNA phosphodiesterase 2b): enables, IDA PMID:23104058; IEA
- tp63 (tumor protein p63): enables, IPI with bbc3 (has input bbc3) PMID:21920315; IEA
- znf703 (zinc finger protein 703): enables, ISS PMID:14550789

Genes annotated directly: enables, IEA (779):
mixl1, mbd6, si:dkey-226l10.6, kmt2a, foxj3, hoxc9a, nfatc4, rfx7a, e2f6, pax1a, polb, pds5b, zgc:110216, hmbox1a, rfx3, foxp4, jarid2b, znf326, hoxb5b, msx3, rargb, nr1d4a, pin4, nfixb, sox8b,
si:dkey-34m19.3, mef2ca, nfil3-5, hoxa13b, rag2, si:ch211-235f1.3, hmgxb3, nkx2-9, stat1b, rxrga, ssrp1a, edf1, lhx6b, arxa, bend3, sox9a, h1l1, zfx, her8a, tbx3b, hist1h2a10, lig3, si:ch73-368j24.12, zbedx, akap8l,
ebf3a, hivep3b, spi1a, atf2, elk4, kdm2ab, hoxa4a, zhx3a, si:ch211-153j24.3, tgif2, pax2b, meox2b, ttf1.6, bend5, sox13, tdg.2, zbed4l2, si:rp71-45k5.2, mgab, hoxb3a, barx1, hmx4, zgc:113176, nfya, zgc:113030,
lhx2b, foxk2a, nacc2, irf7, rev3l, setdb1a, helz, hoxb2a, tox2, hoxb8b, hbp1, neil3, rx1, irx4b, top3a, si:ch211-113a14.24, chd5, foxn2b, zfand6, klf7a, pbx2, nkx1-2b, tet3, mus81, mef2cb,
otx2b, sp100.2, hoxb8a, nfyal, mcm9, arid5a, kdm2ba, sox18, si:ch211-288g17.3, si:ch211-40k21.9, foxq1a, zgc:173552, irx4a, tnfaip3, nkx3.3, nkx3-1, raraa, arid5b, lmx1al, si:ch211-255f4.3, pogzb, lhx4, hoxb13a, mnta, znf576.2,
si:ch211-103n10.5, fosl1b, hoxa5a, si:dkeyp-69b9.6, creb5b, spi1b, pcbp3, ttf1.1, upf1, tcf7, kdm5bb, alx4a, esrrb, hnf1bb, rxrba, ehf, polr2a, top1b, rad51, polq, zfhx2, thap7, znf711, tead1a, tcf7l2,
znf335, xrcc2, si:dkey-43p13.5, vsx1, sp100.4, hoxc10a, pou2f3, runx3, dbx1b, nr4a3, fosl1a, jdp2a, polrmt, xrcc4, hsf4, zgc:110269, hoxb10a, pax8, mbd3b, fosaa, macroh2a1, otud7a, alx4b, tead1b, btaf1,
phox2ba, pbx3b, nkx6-3, taf1, zfhx4, her4.4, top1mt, irf4b, her2, hoxc11b, tdp2a, isl1a, nfil3-4, lmx1a, hist1h2a4, rorcb, vsx2, hoxa9b, ebf1a, en2a, gcfc2, paxbp1, tbx4, blm, prrc2b,
msx2a, terf1, si:dkey-108k21.11, nfixa, heyl, hoxd4a, stat4, rfx1b, hnf4g, hoxb1b, nfatc3a, dlx4a, ino80, irf1b, hsf1, sos1, elf3, stat6, hoxa9a, her4.3, lef1, ches1, samd1a, nfatc3b, ebf2,
foxn2a, gatad2ab, lbx1a, hoxa11a, pitx3, irf4a, bsx, stat3, nr1i2, nr4a1, zmynd11, zgc:123060, hoxa13a, gmeb2, pbrm1, hmgb3a, asxl1, pold2, zgc:77151, tlx3b, nfe2l3, hoxa11b, terf2, fbxl19, baz2ba,
hoxb4a, etv5b, msx2b, thap3, meis1b, spdef, rfx1a, zmym4.2, hmgxb4b, dlx2b, lbx1b, nr2f2, esrrgb, evx1, si:dkey-23a13.17, pcna, emx1, foxl2b, twnk, pax7a, hoxc6b, bend7, vax1, si:ch211-236l14.1, irf9,
pax3b, hoxb7a, pparda, si:zfos-905g2.1, pou2f2a, smarca2, gmeb1, abtb3a, eme2, tbpl1, foxp3a, pou6f1, zmp:0000001333, ighmbp2, sox5, polr2k, fli1rs, rarab, si:dkey-60a16.1, thrb, tbx15, si:dkey-108k21.24, si:dkey-68o6.5, hoxa10b, onecut3a,
sp100.1, rfc2, pou2af2a, foxo4, tial1, setdb1b, pitx2, arid4a, tead3b, runx2b, esrrga, lhx9, xrcc5, si:dkey-205h23.1, sprtn, samd11, etv5a, zgc:113364, foxq2, pou3f1, rfx5, rfx6, zgc:113019, si:ch211-207i20.3, zbed4,
hoxb5a, irx5a, ebf1b, nr1d2a, dmbx1a, si:dkey-68o6.6, ncor2, batf2, cers4b, nfic, dlx5a, hist2h3c, nr1d1, gpbp1l1, erfl3, hoxb9a, hmgb1b, ercc3, six1b, mgmt, foxn3, arid1ab, si:ch211-141o9.10, hoxc5a, foxf2b,
hist1h2a5, si:ch73-130a3.4, onecut3b, hoxc1a, si:ch73-382f3.1, jund, nfkbiz, mafa, arid1b, erfl1, tbx3a, setbp1, orc3, nfatc2a, ash1l, tfdp1b, vdra, fli1, camta1b, cxxc5a, nr1h3, tead4, hmx2, cux1a, isl2a,
eve1, wdhd1, en2b, polr3a, samd1b, nr2c2, rax, si:ch211-69l10.4, adnpb, otx1, hoxd12a, fan1, dntt, kat6b, tbx19, pou2f2b, dbx1a, kin, bach2b, xpc, myrfl, polr2ea, foxe1, bptf, bach1a,
dmbx1b, tbx22, irf5, zfhx3a, pou5f3, arid1aa, dlx6a, hoxc11a, top2b, mcmdc2, asxl2, nkx3-2, foxd3, sox6, hmbox1b, lcor, eepd1, tox4a, rtel1, si:ch211-113a14.17, elk3, mgaa, exo1, pou6f2, pou2f1a,
foxj2, tp53, si:zfos-128g4.1, si:dkey-250d21.1, ep400, ssrp1b, her4.5, si:cabz01071907.1, snapc4, nr1h5, hp1bp3, sox12, irf3, rorc, pax6b, tmpoa, nacc2l, irf6, foxq1b, otx2a, vdrb, sp3b, kdm5ba, mntb, pou2af3,
mybbp1a, ikzf1, sebox, gtf2ird1, cux2b, nkx2.2a, foxg1b, nfe2l1b, mcm2, hhex, mybl1, fen1, batf, hoxc3a, stat5b, rbpjl, tlx3a, myrf, si:ch73-368j24.5, si:dkey-261m9.11, pms1, hmx3a, jarid2a, lhx1a, ercc5,
si:dkey-228b2.6, pbx3a, polr3c, hivep1, meis2a, zbed4l1, nobox, si:dkey-172o19.2, adnpa, onecutl, bach1b, en1a, hoxc12b, si:ch73-368j24.13, polr2b, pax7b, june, foxp1a, pola1, hnf4a, elf2b, six9, hey2, rfc1, gtf2f2a,
dbx2, si:ch211-262i1.5, dna2, mnx2b, hmx3b, si:ch211-194k22.8, cers2b, pbrm1l, meox1, zgc:173742, mbd4, rxrbb, si:dkey-261l7.2, esr1, hoxd13a, rxraa, thraa, alx1, polr3b, her8.2, ttf1.2, si:dkey-93n13.2, mef2ab, hoxc6a, polg,
dhx58, hoxd3a, brip1, hmgb2a, hmgxb4a, tbx2a, mbd5, fbh1, meox2a, cers3b, fancm, isl2b, smarca4b, erg, rad51d, irx3b, cica, nacc1b, polk, si:ch73-59f11.3, zfand5a, cremb, foxl3, h2ax, mbd1b,
si:ch211-113a14.15, otud7b, baz2a, pola2, arxb, tbxtb, hoxa2b, nfkb1, runx1, mef2aa, polr1a, hlx1, her4.2, hoxb6a, cxxc5b, si:ch73-389k6.1, prox1a, uncx4.1, six5, rpa1, gsc, mcm8, rorab, setdb2, lig1,
six1a, pax1b, lhx2a, ovol1a, zgc:158320, relb, helt, nkx6-2, elk1, alx3, foxd2, tox4b, pou3f2b, gtf3c1, pax6a, nkx2-5, tbr1a, hopx, baz2bb, foxp2, nr2f6b, hoxc4a, top2a, lhx8b, hoxc13b,
sub1b, dlx1a, top3b, hdx, tox, cicb, lhx5, si:ch1073-159d7.5, polr1d, apex1, smarce1, foxp3b, mybl2a, nfatc2b, si:ch211-113a14.25, xrcc6, roraa, sp100.3, palb2, si:ch211-161c3.6, h2az2a, hoxd9a, pcnt, hoxd11a, tet1,
pole, esrrd, pax10, cenpt, jdp2b, si:dkey-253d23.2, esrra, barx2, meiosin, lmx1bb, dlx3b, esr2b, pbx1b, deaf1, znf512b, rxrab, fosb, myb, thrab, banp, kmt2bb, cxxc4, pnx, mef2b, hoxd10a,
hoxc8a, lhx3, nr2e3, pparaa, hoxc13a, cers4a, cux2a, sox8a, mpg, h3-3a, nthl1, si:ch73-311h14.2, foxg1c, irf2b, rx2, si:ch211-113a14.7, pou4f3, uncx, dlx2a, srfa, si:dkey-127k13.1, bbx, onecut2, camta2, fosl2l,
nkx1-2a, sim1a, mafba, dclre1a, rfx7b, fbxo21, crema, zgc:171506, zgc:171971, nfia, cenpw, zhx2b, ubtf, shox, msx1b, foxk2b, nacc1a, satb2, ddx11, nfat5b, histh1l3, irf2a, pou2f1b, tmdd1, mkxb,
mbd1a, kdm5a, hoxb1a, zfhx3b, rabgef1, arid3a, foxd1, shprh, si:ch211-113a14.18, tead3a, tshz2, etv6, nfil3-3, si:dkey-68o6.8, nfil3-6, foxa, dek, kdm2aa, zgc:113423, tlx2, irf4l, rfx2, pole2, si:ch73-368j24.11, lemd1,
cdc5l, satb1b, zmym4.1, kat6a, mcm3, six6a, ncor1, lbx2, kmt2ba, prrx1b, spi2, pax5, prdm12a, rxrgb, camta1a, srcap, prop1, her7, tbx18, vax2, pou3f3b, dlx4b, arid4b, hist2h3ca1, pknox2,
supt6h, gtf2f1, pknox1.2, hey1, hoxa1a, irx1a, si:ch1073-153i20.5, stat2, cers6, hoxb6b, cers3a, mynn, elf1, irx6a, esr2a, kdm5c, zzz3, tox3, pou3f3a, kdm2bb, creb1b, nfil3, creb5a, mafaa, rfx4,
phox2a, rela, bach2a, tbx21

Genes annotated directly: enables, IBA (34):
- chd7 (chromodomain helicase DNA binding protein 7)
- smarcad1b (SNF2 related chromatin remodeling ATPase with DExD box 1b)
- si:rp71-1d10.8 (si:rp71-1d10.8)
- c1d (C1D nuclear receptor corepressor)
- thrap3a (thyroid hormone receptor associated protein 3a)
- smarcad1a (SNF2 related chromatin remodeling ATPase with DExD box 1a)
- chd2 (chromodomain helicase DNA binding protein 2)
- znf292b (zinc finger protein 292b)
- lin9 (lin-9 DREAM MuvB core complex component)
- chd6 (chromodomain helicase DNA binding protein 6)
- nabp2 (nucleic acid binding protein 2)
- zgc:112982 (zgc:112982)
- phf19 (PHD finger protein 19)
- timeless (timeless circadian clock)
- crlf3 (cytokine receptor like factor 3)
- znf292a (zinc finger protein 292a)
- taf4b (TAF4B RNA polymerase II, TATA box binding protein (TBP)-associated factor)
- chd1 (chromodomain helicase DNA binding protein 1)
- tfpt (TCF3 (E2A) fusion partner)
- dnmt3ba (DNA methyltransferase 3 beta, duplicate a)
- cry3b (cryptochrome circadian regulator 3b)
- atad5b (ATPase family AAA domain containing 5b)
- nabp1a (nucleic acid binding protein 1a)
- dnase1l1 (deoxyribonuclease 1 like 1)
- rybpb (RING1 and YY1 binding protein b)
- rybpa (RING1 and YY1 binding protein a)
- cry3a (cryptochrome circadian regulator 3a)
- si:ch1073-390k14.1 (si:ch1073-390k14.1)
- wdr76 (WD repeat domain 76)
- yaf2 (YY1 associated factor 2)
- chtf18 (CTF18, chromosome transmission fidelity factor 18 homolog (S. cerevisiae))
- atad5a (ATPase family AAA domain containing 5a)
- chd9 (chromodomain helicase DNA binding protein 9)
- smc1a (structural maintenance of chromosomes 1A)

Genes annotated directly: enables, IEA; IBA (21):
- arid2 (AT-rich interaction domain 2)
- arid3b (AT-rich interaction domain 3B)
- arid3c (AT rich interactive domain 3C (BRIGHT-like))
- banf1 (barrier to autointegration nuclear assembly factor 1)
- cdt1 (chromatin licensing and DNA replication factor 1)
- chd3 (chromodomain helicase DNA binding protein 3)
- chd4a (chromodomain helicase DNA binding protein 4a)
- chd4b (chromodomain helicase DNA binding protein 4b)
- dnmt1 (DNA methyltransferase 1)
- hist2h2l (histone 2, H2, like)
- lyar (Ly1 antibody reactive homolog (mouse))
- otpb (orthopedia homeobox b)
- si:dkey-23a13.22 (si:dkey-23a13.22)
- si:dkey-261m9.19 (si:dkey-261m9.19)
- si:dkey-261m9.6 (si:dkey-261m9.6)
- smarca1 (SNF2 related chromatin remodeling ATPase 1)
- smarca5 (SNF2 related chromatin remodeling ATPase 5)
- tshz1 (teashirt zinc finger homeobox 1)
- tshz3a (teashirt zinc finger homeobox 3a)
- unm_sa38659 (un-named sa38659)
- zgc:114046 (zgc:114046)

Genes annotated directly: enables, ISS (9):
- ccdc25 (coiled-coil domain containing 25)
- ptf1a (pancreas associated transcription factor 1a)
- myca (MYC proto-oncogene, bHLH transcription factor a)
- wdr48b (WD repeat domain 48b)
- supv3l1 (SUV3-like helicase)
- thap11 (THAP domain containing 11)
- colec11 (collectin subfamily member 11)
- smarcb1a (SWI/SNF related BAF chromatin remodeling complex subunit B1a)
- sap30l (sap30-like)
